# embryonic nail plate morphogenesis

Organism: Bos taurus
Source: Gene Ontology annotations
Aspect: biological process
Evidence codes: IEA electronic annotation

The process, occurring in the embryo, by which the anatomical structures of a nail plate are generated and organized. The nail plate is the hard and translucent portion of the nail, composed of keratin, and serves to protect the tips of digits.

Genes annotated directly (1):
- PRICKLE1 (prickle planar cell polarity protein 1): involved in, IEA

Identifier: GO:0035880
Parent terms: is a embryonic morphogenesis; part of nail development; part of embryonic digit morphogenesis
